# PMC7505075-peerj-08-9822-s006.xlsx-Y Up DAmiRNAs Oocyte Targets-Genesymbol

Organism: Homo sapiens
Source: Enrichr library Rummagene signatures
Set type: gene sets mined from supplementary tables of open-access papers
Resource: https://rummagene.com/

Labelled up (778):
MAPK8IP3, DHX40, YTHDF3, ADORA2B, RHOA, NR2C1, AGPS, QSER1, PSME4, PNLDC1, OSBPL1A, NOAZFP, RAB2A, PSMC5, API5, SF3B1, USP28, USP2, PEX5L, GPATCH1, MED13L, CHEK1, TMOD1, SPPL2B, POLR1C,
TTC16, STAG1, SMAD1, LAPTM4A, ZNF830, RNPC3, ANKLE2, RHOQ, LRIG3, ANGEL1, NUP160, KLHL27, SCAF11, MTPAP, RBM4B, HERPUD2, BIRC6, CERS2, PLAUR, RALGPS2, MAT2B, PPFIA1, PMP22, ABI1, RPL21,
UBAP1, UBE2O, MAP3K3, PALS1, FAM161A, E2F5, SFI1, SEC31A, APH1B, NAV2, MAP2K1, CTNNA1, PGRMC2, HMGN2, STAR, ARID1A, CMYA5, ADCY3, IREB2, CUX2, OPA1, SUN2, GIGYF2, PKNOX1, WDR47,
PAN2, RNF10, TMEM14B, PARP12, TPK1, PPIL4, ATP5PB, DAAM1, RYR3, STRN3, TIMP3, KIF5C, TP53INP1, ABR, SORL1, KIAA0753, SYCP3, CDCA3, SEC23B, DNAAF10, USP35, QPCTL, STX7, JAG1, SSX2IP,
VPS37A, EBF1, PDIA4, MSI1, TRIM24, ING3, THOC2, SRP72, SLC39A12, CDC27, ATRX, GNPDA2, GLUD1, RIMS2, VCF1, DCLRE1A, CLK3, ARID4A, CCDC88A, TAOK1, DCAF1, PTTG3P, ABCB10, RPS2, SEMA4D,
BIRC5, PPME1, SASS6, ASAP1, ILDR1, NMD3, ATP6AP1, ZNF562, ATG14, GLUD2, YBX1, PRICKLE1, GOPC, CTDSPL2, DLGAP5, LEO1, MLH1, SOS1, TTC9C, RPL15, TMEM184C, CCDC73, HNRNPK, SPG21, SNF8,
RIC3, SLC30A9, HNRNPUL1, RPGRIP1, ACVR1, BMPR1B, SAMD8, RNF149, ZRANB3, CARMIL2, PAN3, MYH2, ECT2, ABCE1, PLEKHG1, ASAP2, RBM17, HACE1, ROBO1, FAM120A, EPB41L5, ASF1B, GOLM2, TET2, CSTF3,
ABCA4, MOSPD2, SYNCRIP, TM7SF3, IFT38, DCAF7, PBRM1, RAI14, KIF4A, CHUK, RCOR2, SLC7A2, UBE2Q1, MTIF3, ESF1, PFDN2, RGS16, GTPBP4, WDR75, MPHOSPH9, TECTB, LRRC42, LRIG1, ELK4, KIF4B,
EME1, TNRC18, RICTOR, CBLB, DBN1, SHC1, DCAF4, POC1B, BORA, CTR9, TM9SF3, MALT1, PPARGC1A, PPP2R5A, PLEKHB2, RFC5, MID1, ESPL1, AKAP9, NIPBL, PKD1L3, ARCN1, ZFP91, RAB10, USP1,
LMAN1, PCGF5, SNX25, RAPGEF4, PSMA5, EPC1, CENPE, SIPA1L2, LANCL1, ZBTB43, EIF3E, NEMF, NFRKB, NUDT21, DCAF4L2, CCDC66, UTP14A, ERMP1, STX18, NDRG3, VCL, IFRD1, EXOSC9, SPON1, NUDCD1,
RNF114, KALRN, SMC2, TRIM13, BPGM, AASDH, NUP58, RERE, GPATCH8, XPO4, ADIPOR1, SEC23A, SF1, RPS24, PNO1, LRRC8B, PPP1CB, FAM168B, HYCC2, NOLC1, PPP2R5E, TAX1BP1, KANK1, RAD51C, NAMPT,
ABHD10, USP6NL, BAZ1B, RPL7L1, GAB1, EIF2AK1, SNW1, SUCLG2, LPIN2, FAM13C, MSX1, ATF6, ZNF292, MKNK1, UQCRH, UQCRHL, ECHDC1, YWHAB, SUV39H2, CACNA2D1, CTNNB1, CACHD1, CCNI, GOLIM4, TXNDC11,
LPCAT3, DDX21, IGF2R, MCM10, SLC25A13, ZNF706, CEP135, SLC12A5, ATXN3, NASP, TANK, TTC28, EIF5, PHF10, ACVR2A, DHX32, CSK, OXSR1, KLF11, COX7A2L, SYTL2, NAA50, KCTD13, SKP1, USP32,
TBCE, SLC25A21, TMEM109, SEC16B, METTL6, ACADSB, TMEM68, USP34, DMTF1, PLEKHF2, FBXL14, NRSN1, CREBBP, TENT5B, TMEM131L, DICER1, MELK, ATP5F1A, SPRY1, IFNGR1, EDEM3, SUPT16H, RFX7, S100PBP, NLRP9,
TXNRD1, MTMR12, PAPOLA, DCAF4L1, SF3B2, IDE, IQGAP1, SEC62, ARMC1, KCMF1, BBS2, NUP98, USP25, ST13, TMEM181, CCNB2, PXK, SMC3, CTNS, FBXO3, FEM1C, ZNF24, FAM20B, EIF3A, GCA,
EP400, USP6, SPTLC1, MIA3, SLAIN1, WDR76, LNX2, ABL1, FOXO3, NOL9, NID2, CHD4, ST13P4, SERINC3, ETAA1, VPS35, CDH23, TMEM14EP, INSIG2, TUFT1, CAND2, PPP1CC, VPS16, CDH1, THUMPD2,
BAZ2A, MSN, ZBTB2, DIRAS2, HSP90AA4P, UBXN4, RAD21, MRM2, AIMP2, DONSON, PALB2, LIG3, CEP76, FGF2, CS, CETN2, WSB1, HEY2, MCC, MEST, PPP4C, FAM149B1, TPP2, H1-8, BLM,
DDHD2, SYNE2, FSTL1, PPIG, SMC6, LNX1, RIPK1, NCKAP1, IARS1, ITGAE, POLDIP3, ATXN7L1, FEZ2, VPS50, ARID2, ARID5B, ENY2, MCF2, TIPARP, NCAPG, TJP1, WEE2, CEP78, P4HB, TNRC6B,
AKAP11, RALGAPB, CYFIP1, ODC1, CERT1, FHIP2A, UPF1, PSMD11, SACM1L, TRIM37, MKRN2, FBXO21, AP3M1, GPR151, TCF7, RNF34, SLC25A30, PDE8A, PTPN13, USP8, EIF4A2, CSE1L, BRD4, ELL3, MCM7,
INTS9, MMAA, CAST, FRAT2, ZNF561, KDM1A, TESC, HBS1L, TASOR, XRCC2, CCDC152, RNF14, SCN8A, RAD23A, FARP1, PRR14L, NCOR1, UTP18, TRIP12, HMBOX1, EIF2S3, FRYL, RDX, MAP3K1, RIOK1,
MTMR2, DEK, PRC1, DOCK7, CLIP1, CA9, TRMT6, RABGEF1, PHTF1, DLG5, RHOF, TMED6, RAF1, CECR2, DCP1A, ZMPSTE24, ZNF750, AKTIP, SOD1, GGNBP2, DSCAML1, GPR61, UACA, NCBP2, GRSF1,
POGZ, ITGA2, SPAG9, TPD52L2, MOB1A, KIF15, PROSER1, DPP8, NCOA6, FAM107B, TADA2A, PLCL2, PRUNE2, STRN, CSTF1, TRIM36, PBK, KLHL8, CCAR1, PLIN2, REV3L, DIP2B, MEGF11, EZR, FERMT2,
TTC24, CHMP5, AUTS2, RAD50, NHSL1, HMGN1, DLX6, APAF1, SNAP23, ZBTB5, HMCN1, SMARCC2, HSP90AA1, USP37, HMGB2, APBB2, RAB1A, MAGOH, ECHDC2, TBC1D14, GPT2, HNRNPF, CAPN7, SUB1, JAK1,
ITPRID2, PPM1B, RAD51AP1, EIF4G2, PDE6A, SMAD5, MKLN1, LIX1, PATJ, PTGES3, PRKD3, LETMD1, ZC3HAV1, DYNC2I2, HP1BP3, PTTG1, ESRP1, ST13P5, CARMIL1, CLSTN1, SLC20A1, NUFIP2, EEF1E1, SUGT1, TMEM14C,
RDH11, DNAJC16, ANKRD12, OTUD3, TYW1B, KAT6B, INPPL1, TYW1, DPPA3, ANLN, DNAJC9, CEP120, SLC25A26, JARID2, DUSP12, SENP6, SETX, RIT1, SEC63, GNPTAB, CEP57L1, RRN3P2, DCLK2, MRPL15, GRPEL2,
CTSB, DNMBP, CFB, TENT2, EGLN3, ARHGAP12, NADK, TMEM131, ORC6, FARSB, RB1CC1, QRSL1, RNF115, DYRK1A, CBFA2T2, TMEM39A, CKAP5, PTPN11, WBP4, RNFT1, YWHAG, KIF3A, HPS3, TUBGCP4, SPATS2,
TP53BP1, PTTG2, NCBP2L, WAC, LCMT2, TTN, MARF1, CEPT1, ANKRD46, PHF13, GNPTG, PLAA, SCRG1, DDOST, CDK9, RUBCNL, RPUSD3, SLC18A2, SETDB1, ATP10D, HIBADH, SGO1, PPIP5K2, TNRC6A, LINGO2,
NCOA2, PTPN3, KLHDC2, HEY1, EIF4G3, CNOT6L, ZNF280D, CWC25, SWAP70, NUBP1, FTSJ3, LATS2, PTAR1, PPM1E, NFATC3, PDS5B, TTC27, RWDD4, GTF2F2, CSPP1, EXT1, KIF18A, ADAMTS18, ELOVL5, TMEM14DP,
ITSN2, TSPAN5, EIF2S3B, RNF13, CIRBP, PRKACB, KIF23, PRRC2C, SMAD2, ACSL3, RPN1, PPP4R2, ELAC2, SNTB2, SPTBN1, PDCD2L, SHCBP1, NSD2, TBC1D23, MARVELD2, RPA2, NETO2, TFB2M, RANBP9, CSDE1,
RNF145, UNC13C, YME1L1, NEDD4L, NAA15, DENND4C, FBXO11, NAA35, TG, TP53I13, ZNF354A, ANKRD17, TSPAN3, PDLIM1, WDR26, UBE2H, NCOA5, GOLGA4, OCIAD1, TP53BP2, KBTBD8, DBT, SKP2, YWHAZ, TTC3,
SSB, OSBPL8, GTF2A1, PLEKHA3, UTP14C, PRDM2, KPNA3, TKTL1, ANK3, ARIH1, ZNF266, SRPK2, SEC22B, USP15, RASA1, RRN3, ABCF3, NUP107, OCLN, NPC1, AHCTF1, NRDC, SRRM2, SLC25A44, RIOK3,
GPBP1, ALDH2, CDC40

Study: PMC7505075
